PMC8390679-41467 2021 25186 MOESM5 ESM.xlsx-KDM5B-Unnamed 7 KDM5B
Homo sapiens, Enrichr library Rummagene transcription factors

Study: PMC8390679
Set type: gene sets mined from supplementary tables of open-access papers
Resource: https://rummagene.com/

Genes (107):
AASS ACVR2B ADIPOR1 AFF1 AIDA ANKRD28 ATR AUTS2 BBX BTBD8 CA14 CAP1 CASP3 CCDC28B CCDC51 CDC20 CDC42SE1 CDK13 CENPC CNOT10 DALRD3 DCAF6 DCAF8 EFNA4 EPHA1
FAF1 FAM162A FAM169A FRAS1 GLMP GPR27 HBP1 HIGD1A HIPK1 HUS1 IP6K1 KIAA0232 KIAA0319L KLHL2 KLHL21 LAMTOR4 LDB2 LEFTY1 LGALS8 LIN28A LMBR1 LRIF1 LSG1 LTN1 LUZP1
MIIP MORC3 MRPL37 MTMR12 MTMR14 NDUFB5 NDUFS2 NELFA NFXL1 NHSL3 NISCH NRF1 NSUN2 NUCKS1 ODF2L PCCB PDGFA PIK3R1 POLR1F POLR3C PPP1R9A PRDX1 PRMT2 PSMD2 PTBP2
PTPN14 RAB13 RALGPS2 ROR1 RPL37 RSBN1L RSRP1 SDF4 SDHB SKAP2 SKIL SLC38A9 SLC4A2 SMARCA5 SMIM1 SNIP1 SRRT SSR3 STXBP3 TMEM115 TPR TRMT10A TSEN2 TTC13 TYW3
UBE2K UBE4B WASF2 YTHDF2 YWHAG ZC3HAV1 ZDHHC4
